GO term: establishment of mitotic sister chromatid cohesion
Species: Canis lupus familiaris
Database: Gene Ontology annotations
Description: The process in which the sister chromatids of a replicated chromosome become joined along the entire length of the chromosome during S phase during a mitotic cell cycle.
Identifier: GO:0034087
Parent terms: is a establishment of sister chromatid cohesion; is a mitotic cell cycle process; part of mitotic sister chromatid cohesion
Aspect: biological process
Evidence codes: IBA biological aspect of ancestor; IEA electronic annotation

Genes annotated directly (2):
- NAA50 (N-alpha-acetyltransferase 50, NatE catalytic subunit): involved in, IEA
- NIPBL (NIPBL cohesin loading factor): involved in, IBA; IEA
